TJP2
Homo sapiens, miEAA, miRTarBase mature

microRNAs (6):
- hsa-miR-203a-3p
- hsa-miR-34a-5p
- hsa-miR-124-3p
- hsa-miR-192-5p
- hsa-miR-215-5p
- hsa-miR-193b-3p
